POU5F2 (POU domain class 5, transcription factor 2)
Homo sapiens, ChEA3 tissue library, endocrine glands

Content: genes co-expressed with the factor in samples of this tissue

Co-expressed genes (300):
VTI1A, ACSM2B, ZNF37BP, SSH2, RGMA, MYO18A, KLHL33, HACE1, ZNF66, MPV17L, UGT1A1, ZBTB37, TTYH1, HELB, SLC35E3, HNRNPA1P54, CIBAR1P2, PPIP5K2, PPIL6, MINAR2, EIF3EP2, ZC3H12D, CATSPERB, FANCC, PDE6A,
KCNV1, ZNF397, STOML1, KLF8, MICB, PUS7L, WDPCP, GPR137C, GPR82, IRAK1BP1, TTC34, FAM227B, SBF2, HEATR5B, LIN28B, ATP6V0A2, TRMT2B, PCSK7, ZNF623, KHDC1, PAN3, UGGT2, CDKAL1, MRPL3, SHISA9,
NOL9, TCF23, MKNK1, PARP11, NAPG, MSH5, RP11-294O2.1, GABPB2, ISLR2, FBXW12, GSG1, ZNF268, FRK, AC156455.2, MOK, ZNF253, SLC9A4, DIP2A, ZNF8, DDX50P1, ALG11, ACOXL, MIR9-1HG, MTBP, MRI1,
ADAM3A, SPN, IGHVII-30-43, KIAA1210, HCN1, KLRD1, MTMR10, CCDC125, NOPCHAP1, EIF4BP2, CNTLN, RP11-603K19.1, SLC35F1, MIDEAS, BBIP1, CFAP206, DENND4A, REXO1L1P, SPECC1L-ADORA2A, RICTOR, MAN1A2, ZNF670-ZNF695, VWA2, TJP1, ZNF506,
MARCKSL1P2, FTO, PAEP, ZNF876P, RAB3IP, ANKRD36, KLHL6, CHD9, RP11-169L17.3, SPACA6, MDM4, ZBP1, ZNF260, RPL31P50, XKR4, TNNT2, RP11-510I6.2, CCDC144BP, DFFA, RPL12P26, ATP8B5P, INPP4B, RP11-465I4.3, C1orf146, RHOXF2,
PCDHGA5, ZDHHC15, PLPPR4, NR2E1, NPHS2, RPL12P7, AC005077.7, OPHN1, RP5-1000K24.2, DYNC2H1, CYB5R4, AC005740.3, CLSPN, MALRD1, ARHGEF28, CEP112, MZB1, APOL4, ZNF814, AC092933.4, FGGY, LDHAL6A, NCF4, CYSLTR1, TECRP1,
ING2, GALNTL5, BCL11A, AC009237.8, AGMO, ZNF880, SFXN2, METTL16, UBR1, TMEM119, SRGAP3, PRR7, FAR2P3, ACSM2A, RP11-229P13.2, RP11-749H20.3, MAS1, CCL5, FBXL20, NPM3, RPH3A, TTLL9, ZNF500, ZBTB8B, ANKS3,
ABCA6, NALCN, FCN1, PLAC9, BST1, AARS2, XPNPEP3, CREG2, CTCFL, TPP2, RP11-777J24.1, SHISAL2A, RP11-515E23.1, NPHP3, PDZD7, AP002962.1, CYP20A1, TMC7, RP4-569D19.5, GPATCH11, WRAP73, ATP10B, LMBR1L, SMIM11, PURA,
ADAM22, CFAP69, PFAS, RP11-203I2.2, BRIP1, RPP21, TMEM212, NR1I3, AP4S1, ZNF26, KCNB1, CDYL, VWA5B1, SEC22C, ALOX15, FLRT2, ZNF383, RPL7P9, MS4A7, ASB3, TPH2, GCC2, ZNF850, IGF2BP3, SLIRP-OT1,
EEF2K, ZFYVE16, CCL15, RP11-805L22.2, SLFN12L, SHANK2, ADGRF2P, RSKR, TMEM130, AP005901.1, DCLRE1C, ZNF556, DNAH7, CCDC122, NAGK, C5AR2, RAD51D, SLC30A4, FBXO15, ZNF382, SLC8B1, PARPBP, FFAR2, LHX9, DENND2A,
RPL10P3, RNASEK-C17orf49, LRRC28, LCLAT1, WDR59, RP3-403A15.5, FAM27E3, EFHC1, PLPPR2, DNAH17, CSF3R, RFFL, SCIMP, CCDC88B, SLC60A2, PROSER3, ZNF793, UNC13C, AIG1P1, RPS12P26, ZC3H11D, WFDC8, RP11-646D13.1, TRAPPC3L, ZNF426,
LLPH, CDKL5, ZNF639, UPB1, CCDC90B, GALR1, BSND, MGA, MRPL57P8, SLC2A11, INTU, PDSS2, FAM228B, MNS1, GAPDHP62, PPP1R27, EXPH5, WHAMM, RP11-1029M24.4, IDO2, TEX35, TNRC6B, BCORP1, SMAD2, TTLL7
